Organism: Homo sapiens
Source: DisGeNET, all sources
Class: Finding

Score 0.1 to 0.3 (7):
- EYA1 (EYA transcriptional coactivator and phosphatase 1)
- GJB2 (gap junction protein beta 2)
- POU3F4 (POU class 3 homeobox 4)
- SIX1 (SIX homeobox 1)
- TFAP2A (transcription factor AP-2 alpha)
- GJB6 (gap junction protein beta 6)
- COG4 (component of oligomeric golgi complex 4)

Disease: Dilatated internal auditory canal
UMLS: C2676973
